Organism: Homo sapiens
Source: Probes & Drugs

Targets (13):
- FYN (FYN proto-oncogene, Src family tyrosine kinase): inhibitor; biochemical pActivity 5.97
- SRC (SRC proto-oncogene, non-receptor tyrosine kinase): inhibitor; biochemical pActivity 6.13
- RIPK2 (receptor interacting serine/threonine kinase 2): inhibitor; biochemical pActivity 6.54
- MAP2K5 (mitogen-activated protein kinase kinase 5): inhibitor; biochemical pActivity 6.62
- LCK (LCK proto-oncogene, Src family tyrosine kinase): inhibitor; biochemical pActivity 6.0
- CAMK2B (calcium/calmodulin dependent protein kinase II beta): inhibitor; biochemical pActivity 6.35
- HCK (HCK proto-oncogene, Src family tyrosine kinase): inhibitor; biochemical pActivity 6.93
- YES1 (YES proto-oncogene 1, Src family tyrosine kinase): inhibitor; biochemical pActivity 6.34
- MAPK14 (mitogen-activated protein kinase 14): inhibitor; biochemical pActivity 5.81
- FLT3 (fms related receptor tyrosine kinase 3): inhibitor; biochemical pActivity 6.21
- PTK6 (protein tyrosine kinase 6): inhibitor; biochemical pActivity 6.04
- RIPK3 (receptor interacting serine/threonine kinase 3): inhibitor; biochemical pActivity 6.08
- LYN (LYN proto-oncogene, Src family tyrosine kinase): inhibitor; biochemical pActivity 5.97

Compound: GW567145X
